Gene set: Macrocephaly-intellectual disability-autism syndrome ORPHA:210548
Species: Homo sapiens
Database: Enrichr library Orphanet Augmented 2021
Set type: genes associated with a disease
Resource: http://www.orphadata.org/

Genes (102):
- ABCA9 (ATP binding cassette subfamily A member 9)
- ADAM32 (ADAM metallopeptidase domain 32)
- AGO3 (argonaute RISC catalytic component 3)
- AMN1 (antagonist of mitotic exit network 1 homolog)
- ANKRD12 (ankyrin repeat domain 12)
- ANKRD36BP2 (ankyrin repeat domain 36B pseudogene 2)
- AP000769
- ARID4A (AT-rich interaction domain 4A)
- ASB3 (ankyrin repeat and SOCS box containing 3)
- ASPA (aspartoacylase)
- BAZ2B (bromodomain adjacent to zinc finger domain 2B)
- BBIP1 (BBSome interacting protein 1)
- BRD10 (bromodomain containing 10)
- BRWD1 (bromodomain and WD repeat domain containing 1)
- BTBD9 (BTB domain containing 9)
- CA5A (carbonic anhydrase 5A)
- CACNA1A (calcium voltage-gated channel subunit alpha1 A)
- CARF (calcium responsive transcription factor)
- CCDC122 (coiled-coil domain containing 122)
- CCDC30 (coiled-coil domain containing 30)
- CD47 (CD47 molecule)
- CLN5 (CLN5 lysosomal BMP synthase)
- CNDP1 (carnosine dipeptidase 1)
- CRBN (cereblon)
- CREBRF (CREB3 regulatory factor)
- CYP46A1 (cytochrome P450 family 46 subfamily A member 1)
- DMAC2L (distal membrane arm assembly component 2 like)
- EPS15 (epidermal growth factor receptor pathway substrate 15)
- ETFBKMT (electron transfer flavoprotein subunit beta lysine methyltransferase)
- EYS (EGF-like photoreceptor maintenance factor)
- FAM228B (family with sequence similarity 228 member B)
- FBXL20 (F-box and leucine rich repeat protein 20)
- FBXW7 (F-box and WD repeat domain containing 7)
- FGF23 (fibroblast growth factor 23)
- FNIP1 (folliculin interacting protein 1)
- GALR1 (galanin receptor 1)
- GDPGP1 (GDP-D-glucose phosphorylase 1)
- GPM6A (glycoprotein M6A)
- GPR155 (G protein-coupled receptor 155)
- GPR22 (G protein-coupled receptor 22)
- HEPACAM (hepatic and glial cell adhesion molecule)
- HNRNPA1P54 (heterogeneous nuclear ribonucleoprotein A1 pseudogene 54)
- HOOK3 (hook microtubule tethering protein 3)
- HYCC2 (hyccin PI4KA lipid kinase complex subunit 2)
- KANSL1L (KAT8 regulatory NSL complex subunit 1 like)
- KCNB1 (potassium voltage-gated channel subfamily B member 1)
- KCNJ3 (potassium inwardly rectifying channel subfamily J member 3)
- KCNJ6 (potassium inwardly rectifying channel subfamily J member 6)
- KLLN (killin, p53 regulated DNA replication inhibitor)
- KPNA5 (karyopherin subunit alpha 5)
- MBD5 (methyl-CpG binding domain protein 5)
- N4BP2L2 (NEDD4 binding protein 2 like 2)
- NCALD (neurocalcin delta)
- NEGR1 (neuronal growth regulator 1)
- NEUROD2 (neuronal differentiation 2)
- NOPCHAP1 (NOP protein chaperone 1)
- PCDH9 (protocadherin 9)
- PCMTD1 (protein-L-isoaspartate (D-aspartate) O-methyltransferase domain containing 1)
- PHC3 (polyhomeotic homolog 3)
- PLEKHA3 (pleckstrin homology domain containing A3)
- POLK (DNA polymerase kappa)
- POU5F2 (POU domain class 5, transcription factor 2)
- PPIAL4G (peptidylprolyl isomerase A like 4G)
- PPM1A (protein phosphatase, Mg2+/Mn2+ dependent 1A)
- PPM1K (protein phosphatase, Mg2+/Mn2+ dependent 1K)
- PRRG3 (proline rich and Gla domain 3)
- PTEN (phosphatase and tensin homolog)
- QTMAN (queuosine-tRNA mannosyltransferase)
- RABGAP1L (RAB GTPase activating protein 1 like)
- RC3H1 (ring finger and CCCH-type domains 1)
- RFTN2 (raftlin family member 2)
- RO60 (Ro60, Y RNA binding protein)
- RPAP2 (RNA polymerase II associated protein 2)
- RPSAP48 (ribosomal protein SA pseudogene 48)
- SCRG1 (stimulator of chondrogenesis 1)
- SENP7 (SUMO specific peptidase 7)
- SHOC2 (SHOC2 leucine rich repeat scaffold protein)
- SINHCAFP3 (SINHCAF pseudogene 3)
- SLC24A2 (solute carrier family 24 member 2)
- SMAD2 (SMAD family member 2)
- SYNE1 (spectrin repeat containing nuclear envelope protein 1)
- TNRC6B (trinucleotide repeat containing adaptor 6B)
- TRIM13 (tripartite motif containing 13)
- UBE2W (ubiquitin conjugating enzyme E2 W)
- UNC13C (unc-13 homolog C)
- USP8 (ubiquitin specific peptidase 8)
- VCPIP1 (valosin containing protein interacting protein 1)
- VPS13C (vacuolar protein sorting 13 homolog C)
- WDPCP (WD repeat containing planar cell polarity effector)
- XKR4 (XK related 4)
- YAF2 (YY1 associated factor 2)
- YIPF4 (Yip1 domain family member 4)
- ZBTB20 (zinc finger and BTB domain containing 20)
- ZC3H6 (zinc finger CCCH-type containing 6)
- ZNF148 (zinc finger protein 148)
- ZNF26 (zinc finger protein 26)
- ZNF280D (zinc finger protein 280D)
- ZNF333 (zinc finger protein 333)
- ZNF383 (zinc finger protein 383)
- ZNF471 (zinc finger protein 471)
- ZNF493 (zinc finger protein 493)
- ZNF506 (zinc finger protein 506)
